GO term: inositol trisphosphate kinase activity
Species: Candida albicans SC5314
Database: Gene Ontology annotations
Description: Catalysis of the reaction: inositol trisphosphate + ATP = inositol tetrakisphosphate + ADP + H+.
Identifier: GO:0051766
Parent terms: is a phosphotransferase activity, alcohol group as acceptor; is a inositol phosphate kinase activity
Child terms with annotated genes: inositol-1,4,5-trisphosphate 3-kinase activity (2)
Aspect: molecular function
Evidence codes: IDA direct assay

Genes annotated directly (1):
- IPK2 (inositol polyphosphate multikinase): enables, IDA PMID:38742909

Further genes annotated to more specific terms (1):
KCS1
